Organism: Homo sapiens
Source: GTRD 20.06
Method: at least one ChIP-seq meta-cluster of the factor in the promoter, -1000 to +100 bp from the transcription start site

Bound genes (46):
- AC132872.3
- TM4SF1-AS1 (TM4SF1 antisense RNA 1)
- ENSG00000279753
- LINC02709 (long independently transcribed non-coding RNA 2709)
- RNU7-1 (RNA, U7 small nuclear 1)
- VMP1 (vacuole membrane protein 1)
- ENSG00000240163
- ENSG00000279576
- HOOK2 (hook microtubule tethering protein 2)
- ZNFX1 (zinc finger NFX1-type containing 1)
- ABCA7 (ATP binding cassette subfamily A member 7)
- ILF2 (interleukin enhancer binding factor 2)
- SFN (stratifin)
- AC245014.3
- LOC105378482 (uncharacterized LOC105378482)
- ENSG00000229947
- SNORA57 (small nucleolar RNA, H/ACA box 57)
- ZFAS1 (ZNFX1 antisense RNA 1)
- TATDN3 (TatD DNase domain containing 3)
- ENSG00000267598
- EEF1A1 (eukaryotic translation elongation factor 1 alpha 1)
- MAT2A (methionine adenosyltransferase 2A)
- DUSP5 (dual specificity phosphatase 5)
- ACTG1 (actin gamma 1)
- SNORD12C (small nucleolar RNA, C/D box 12C)
- PKM (pyruvate kinase M1/2)
- SEMA4B (semaphorin 4B)
- C12orf57 (chromosome 12 open reading frame 57)
- CSKMT (citrate synthase lysine methyltransferase)
- RHOB (ras homolog family member B)
- ENSG00000275948
- ACTB (actin beta)
- H2BC5 (H2B clustered histone 5)
- MIR4530 (microRNA 4530)
- RNVU1-27 (RNA, variant U1 small nuclear 27)
- ENSG00000255432
- NR4A1 (nuclear receptor subfamily 4 group A member 1)
- JUNB (JunB proto-oncogene, AP-1 transcription factor subunit)
- RNVU1-14 (RNA, variant U1 small nuclear 14)
- ENSG00000274760
- MALAT1 (metastasis associated lung adenocarcinoma transcript 1)
- DVL2 (dishevelled segment polarity protein 2)
- H2BC18 (H2B clustered histone 18)
- SCRIB (scribble planar cell polarity protein)
- AC009088.1
- C11orf98 (chromosome 11 open reading frame 98)

Factor: EGFR (epidermal growth factor receptor)
